intracranial berry aneurysm 12
Homo sapiens, Rat Genome Database disease ontology annotations

An intracranial berry aneurysm that is characterized by rupture of an intracranial aneurysm, an outpouching or sac-like widening of a cerebral artery, leads to a subarachnoid hemorrhage, a sudden-onset disease that can lead to severe disability and death and that has material basis in heterozygous mutation in the THSD1 gene on chromosome 13q14.

Identifier: DOID:0080975
Synonyms: ANIB12
Parent terms: is a intracranial berry aneurysm
Evidence codes: IAGP association of genotype and phenotype

Genes annotated directly (1):
- THSD1 (thrombospondin type 1 domain containing 1): IAGP from ClinVar; IAGP from OMIM; IAGP from ClinVar PMID:25741868
